Cell type: Bipotent progenitor cell, Brain
Species: Mus musculus
Database: CellMarker 2.0
Papers: Identification of bipotent progenitors that give rise to myogenic and connective tissues in mouse. eLife 2022 (PMID 35225230)
Tissue: Brain
Condition: normal

Marker genes (1):
- Myf5 (myogenic factor 5): experiment (PMID 35225230)
